Organism: Candida albicans SC5314
Source: Gene Ontology annotations
Aspect: cellular component
Evidence codes: IBA biological aspect of ancestor; IEA electronic annotation; IPI physical interaction

Genes annotated directly (3):
- SPC72: part of, IPI PMID:39757296
- STU2: part of, IPI PMID:39757296
- TUB4: part of, IEA; IBA

Genes annotated directly: part of, IEA (4):
- SPC97
- SPC98 (Spc98p)
- MYO1 (myosin 1)
- MZT1

GO term: gamma-tubulin ring complex
A complex of gamma tubulin and associated proteins thought to be formed by multimerization of gamma-tubulin small complexes. An example of this structure is found in Schizosaccharomyces pombe.
Identifier: GO:0000931
Synonyms: gamma-TuRC
Parent terms: is a gamma-tubulin complex
